microRNA set: GO0033235 positive regulation of protein sumoylation
Species: Homo sapiens
Database: miEAA, miRWalk GO mature

microRNAs (27):
hsa-miR-125b-5p hsa-miR-29b-3p hsa-miR-155-5p hsa-miR-455-3p hsa-miR-320a-3p hsa-miR-124-3p hsa-miR-877-3p hsa-miR-30c-5p hsa-miR-16-5p hsa-miR-324-5p hsa-let-7g-5p hsa-miR-21-5p hsa-miR-192-5p hsa-miR-24-3p hsa-miR-365a-3p hsa-miR-215-5p hsa-miR-296-3p hsa-miR-140-5p hsa-miR-423-5p hsa-miR-107 hsa-miR-424-5p hsa-miR-10b-5p hsa-miR-34a-5p hsa-miR-1-3p hsa-miR-10a-5p
hsa-miR-22-3p hsa-miR-615-3p
